# lipid modification (GO:0030258)

Organism: Caenorhabditis elegans
Source: WormEnrichr library Coexpression Predicted GO Biological Process 2018
Set type: genes predicted for the term from their co-expression with genes already linked to it

Genes (143):
- aat-3 (Large neutral amino acids transporter small subunit 1)
- aat-5 (Amino Acid Transporter)
- abts-3 (Bicarbonate transporter-like transmembrane domain-containing protein)
- ace-1 (Acetylcholinesterase 1)
- acr-8 (AcetylCholine Receptor)
- acy-1 (adenylate cyclase)
- acy-3 (adenylate cyclase)
- aex-3 (MAP kinase-activating death domain protein)
- apa-2 (AP-2 complex subunit alpha)
- aqp-4 (Aquaporin)
- atgp-1 (Aamy domain-containing protein;alpha-glucosidase)
- B0198.3 (Protein kinase domain-containing protein)
- bbs-8 (Tetratricopeptide repeat protein 8)
- bug-1 (EGF-like domain-containing protein)
- camt-1 (Calmodulin-binding transcription activator homolog 1)
- ccb-1 (Guanylate kinase/L-type calcium channel beta subunit domain-containing protein)
- cdk-14 (Protein kinase domain-containing protein)
- ceh-18 (Homeobox protein ceh-18;POU domain protein)
- cfi-1 (AT-rich interactive domain-containing protein cfi-1)
- che-12 (Crescerin-like protein che-12)
- cka-2 (Choline kinase A2)
- ckr-2 (G-protein coupled receptors family 1 profile domain-containing protein)
- clip-1 (CAP-Gly domain-containing linker protein 1 homolog)
- cpna-5 (Copine family protein 5)
- daf-19 (RFX-like transcription factor daf-19)
- deb-1 (Vinculin)
- dep-1 (Receptor-type tyrosine-protein phosphatase dep-1)
- dlk-1 (Mitogen-activated protein kinase kinase kinase dlk-1)
- dyc-1 (Dystrophin-like protein 1)
- dyf-6 (Intraflagellar transport protein 46 homolog)
- dyn-1 (Dynamin)
- efn-2 (Ephrin RBD domain-containing protein)
- egl-19 (Voltage-dependent L-type calcium channel subunit alpha)
- egl-30 (Guanine nucleotide-binding protein subunit alpha)
- egl-44 (TEA domain-containing protein;Transcription enhancer factor-like protein egl-44)
- egl-8 (1-phosphatidylinositol 4,5-bisphosphate phosphodiesterase;1-phosphatidylinositol 4,5-bisphosphate phosphodiesterase beta egl-8;Phosphoinositide phospholipase C)
- exc-5 (DH domain-containing protein)
- exc-7 (RRM domain-containing protein)
- F10E7.9 (Amino acid permease/ SLC12A domain-containing protein)
- F21D12.3 (Amino acid transporter transmembrane domain-containing protein)
- F41C3.8 (MARVEL domain-containing protein)
- F43B10.1 (EF-hand domain-containing protein)
- feh-1 (Amyloid beta A4 precursor protein-binding family B member 2-like;Protein Fe65 homolog)
- frm-3 (FYVE, RhoGEF and PH domain-containing protein 6;Moesin/ezrin/radixin homolog 1)
- fut-8 (Alpha-(1,6)-fucosyltransferase)
- gar-3 (Muscarinic acetylcholine receptor gar-3)
- gbb-1 (G-protein coupled receptors family 3 profile domain-containing protein;Gamma-aminobutyric acid type B receptor subunit 1)
- gid-2 (RING-Gid-type domain-containing protein)
- glc-3 (Ig-like domain-containing protein)
- gpa-17 (G Protein, Alpha subunit)
- gpa-7 (Guanine nucleotide-binding protein alpha-7 subunit)
- gpcp-1 (Putative glycerophosphocholine phosphodiesterase GPCPD1 homolog 1)
- hda-4 (Histone deacetylase 4)
- hif-1 (Hypoxia-inducible factor 1;PAS domain-containing protein)
- hlb-1 (Liprin-beta homolog)
- hlh-30 (Helix-loop-helix protein 30)
- ifta-1 (Anaphase-promoting complex subunit 4-like WD40 domain-containing protein)
- ikb-1 (Death domain-containing protein)
- inpp-1 (Inositol polyphosphate-related phosphatase domain-containing protein)
- jnk-1 (Stress-activated protein kinase jnk-1)
- jph-1 (Junctophilin-1)
- kin-1 (cAMP-dependent protein kinase catalytic subunit)
- kin-2 (cAMP-dependent protein kinase regulatory subunit)
- kin-29 (Serine/threonine-protein kinase kin-29)
- klc-2 (Kinesin light chain)
- lad-2 (Ig-like domain-containing protein;Neuroglian)
- ldb-1 (LIM domain-binding protein 1;LIM interaction domain-containing protein)
- lev-1 (Acetylcholine receptor subunit beta-type lev-1)
- lgc-39 (Ligand-Gated ion Channel)
- lgc-46 (putative ligand-gated ion channel 46)
- lgc-50 (Ligand-gated ion channel 50)
- lin-14 (Protein lin-14)
- lin-17 (Frizzled-4)
- lin-18 (Inactive tyrosine-protein kinase RYK)
- lin-2 (Protein lin-2)
- lin-59 (putative histone-lysine N-methyltransferase lin-59)
- M03C11.1 (Protein kinase domain-containing protein)
- madd-2 (E3 ubiquitin-protein ligase TRIM9)
- mapk-15 (Mitogen-activated protein kinase 15)
- marc-5 (RING-CH-type domain-containing protein)
- mks-3 (Meckelin)
- nhl-1 (RING finger protein nhl-1;RING-type domain-containing protein)
- nhr-3 (Nuclear hormone receptor family member nhr-3)
- nlg-1 (Carboxylesterase type B domain-containing protein;Neuroligin-1)
- olrn-1 (G_PROTEIN_RECEP_F1_2 domain-containing protein)
- pat-4 (Integrin-linked protein kinase homolog pat-4)
- pde-1 (Phosphodiesterase;putative 3',5'-cyclic phosphodiesterase pde-1)
- pde-4 (Phosphodiesterase;putative 3',5'-cyclic-AMP phosphodiesterase pde-4)
- pdfr-1 (Calcitonin receptor-like protein 1)
- plc-1 (1-phosphatidylinositol 4,5-bisphosphate phosphodiesterase epsilon-1;Phosphoinositide phospholipase C)
- plx-2 (Plexin-2)
- pmk-3 (Mitogen-activated protein kinase pmk-3;mitogen-activated protein kinase)
- ptl-1 (Microtubule-associated protein)
- qui-1 (Protein qui-1)
- rei-2 (Guanine nucleotide exchange factor rei-2)
- rrc-1 (GTPase-activating protein rrc-1)
- sad-1 (Serine/threonine kinase SAD-1)
- sem-4 (Spalt-like protein sem-4)
- shn-1 (Protein shank)
- slo-1 (BK channel;Calcium-activated potassium channel slo-1)
- snf-1 (Sodium: Neurotransmitter symporter Family)
- snf-11 (Transporter)
- soc-2 (Leucine-rich repeat protein soc-2)
- sol-1 (Suppressor of lurcher protein 1)
- stn-1 (Syntrophin-1)
- sup-12 (RRM domain-containing protein)
- sup-37 (C2H2-type domain-containing protein)
- svh-5 (ETS domain-containing protein;Ets-domain protein)
- syd-1 (Rho GTPase-activating protein syd-1)
- syg-1 (Ig-like domain-containing protein;Synaptogenesis protein syg-1)
- syx-2 (Putative syntaxin-2)
- tag-343 (RNA polymerase II-associated factor 1 homolog)
- tax-6 (Serine/threonine-protein phosphatase 2B catalytic subunit)
- tmc-1 (Transmembrane channel-like protein 1)
- tom-1 (Lethal giant larvae homologue 2 domain-containing protein;V-SNARE coiled-coil homology domain-containing protein)
- tpa-1 (Protein kinase C-like 1)
- ttx-1 (Homeobox protein ttx-1)
- twf-2 (Twinfilin)
- uig-1 (PH domain-containing protein;Protein vav)
- unc-10 (Rab-3-interacting molecule unc-10)
- unc-103 (Cyclic nucleotide-binding domain-containing protein;Potassium voltage-gated channel unc-103)
- unc-115 (Actin-binding lim zn-finger protein limatin involved in axon guidance)
- unc-13 (Phorbol ester/diacylglycerol-binding protein unc-13;Protein kinase C)
- unc-14 (RUN domain-containing protein)
- unc-18 (Acetylcholine regulator unc-18)
- unc-2 (Voltage-dependent calcium channel type A subunit alpha-1)
- unc-31 (Calcium-dependent secretion activator)
- unc-36 (Voltage-dependent calcium channel unc-36)
- unc-43 (Calcium/calmodulin-dependent protein kinase II association-domain domain-containing protein;Calcium/calmodulin-dependent protein kinase type II)
- unc-49 (Gamma-aminobutyric acid receptor subunit beta;Neur_chan_memb domain-containing protein;Neurotransmitter-gated ion-channel ligand-binding domain-containing protein;Neurotransmitter-gated ion-channel transmembrane domain-containing protein;uncharacterized protein)
- unc-53 (Adapter protein unc-53;Calponin-homology (CH) domain-containing protein)
- unc-64 (Syntaxin-1A homolog)
- unc-7 (Innexin;Innexin unc-7)
- unc-73 (CRAL-TRIO domain-containing protein;DH domain-containing protein;Rho guanine nucleotide exchange factor 26;Triple functional domain protein)
- unc-79 (Uncoordinated protein 79)
- unc-82 (Protein kinase domain-containing protein)
- unc-83 (KASH domain-containing protein;Nuclear migration protein unc-83)
- unc-9 (Innexin;Innexin unc-9)
- vab-3 (Paired box protein 6 homolog)
- xbx-1 (Cytoplasmic dynein 2 light intermediate chain 1)
- zag-1 (Zinc finger E-box-binding homeobox protein zag-1)
- ZC190.4 (SAM domain-containing protein)
- zfh-2 (Zinc Finger and Homeobox;Zinc finger homeobox protein 4;Zinc finger protein)
